Organism: Homo sapiens
Source: Probes & Drugs

Targets (4):
- GSK3B (glycogen synthase kinase 3 beta): inhibitor; biochemical pActivity 5.96
- GSK3A (glycogen synthase kinase 3 alpha): inhibitor; biochemical pActivity 6.28
- TAOK3 (TAO kinase 3): inhibitor; biochemical pActivity 5.96
- PIK3CD (phosphatidylinositol-4,5-bisphosphate 3-kinase catalytic subunit delta): inhibitor; biochemical pActivity 6.72

Compound: SB-390767
